congenital hypotrichosis with juvenile macular dystrophy
Rattus norvegicus, Rat Genome Database disease ontology annotations

A hypotrichosis that has material basis in a autosomal recessive mutation of the CDH3 gene on chromosome 16q22.1.

Identifier: DOID:0110711
Synonyms: HJMD; hypotrichosis with cone-rod dystrophy; hypotrichosis with juvenile macular dystrophy; juvenile macular degeneration and hypotrichosis; juvenile macular dystrophy and congenital hypotrichosis
Parent terms: is a autosomal recessive disease; is a physical disorder; is a macular degeneration; is a hypotrichosis
Evidence codes: ISO sequence orthology

Genes annotated directly (1):
- Cdh3 (cadherin 3): ISO from CTD; ISO from OMIM; ISO from ClinVar PMID:25741868
